Organism: Homo sapiens
Source: Gene Ontology annotations
Aspect: cellular component
Evidence codes: IPI physical interaction; TAS traceable author statement

Genes annotated directly (4):
- IL2 (interleukin 2): part of, IPI PMID:16477002
- IL2RA: part of, IPI PMID:16477002; TAS PMID:2467293
- IL2RB: part of, IPI PMID:16477002; TAS PMID:2467293
- IL2RG: part of, IPI PMID:16477002

GO term: interleukin-2 receptor complex
A protein complex that binds interleukin-2; comprises alpha, beta, and gamma subunits.
Identifier: GO:0005893
Synonyms: IL-2 receptor complex
Parent terms: is a plasma membrane signaling receptor complex
